# Asymmetric, linear skin defects

Organism: Homo sapiens
Source: Human Phenotype Ontology gene annotations

Genes with this phenotype in their diseases (3):
- COX7B (cytochrome c oxidase subunit 7B): linear skin defects with multiple congenital anomalies 2 (OMIM:300887, 4/4); linear skin defects with multiple congenital anomalies 1 (OMIM:309801, 11/11)
- NDUFB11 (NADH:ubiquinone oxidoreductase subunit B11): linear skin defects with multiple congenital anomalies 1 (OMIM:309801, 11/11); linear skin defects with multiple congenital anomalies 3 (OMIM:300952, 2/2)
- HCCS (holocytochrome c synthase): linear skin defects with multiple congenital anomalies 1 (OMIM:309801, 11/11)

Identifier: HP:0007398
Parent terms: is a Aplasia/Hypoplasia of the skin
